Organism: Homo sapiens
Source: Harmonizome dataset PFOCR Pathway Figure Associations 2024
Set type: pathway
Association: protein-pathway associations extracted from figures in published literature
Measurement: association by literature curation

Genes (10):
- ARF1 (ARF GTPase 1)
- ARF5 (ARF GTPase 5)
- BBX (BBX high mobility group box domain containing)
- COMT (catechol-O-methyltransferase)
- EBF1 (EBF transcription factor 1)
- EHD1 (EH domain containing 1)
- EHD2 (EH domain containing 2)
- PHF1 (PHD finger protein 1)
- PTPA (protein phosphatase 2 phosphatase activator)
- RGL1 (ral guanine nucleotide dissociation stimulator like 1)

Set: PMC11274695__F4
Protein interactions in plant hormone pathways confirmed using BiFC (Pathway Figure Optical Character Recognition, )
Study: PMC11274695
Link: https://pfocr.wikipathways.org/figures/PMC11274695__F4.html
